Organism: Caenorhabditis elegans
Source: Alliance of Genome Resources disease annotations
Evidence codes: IEA electronic annotation

Associated genes (6):
- efn-2 (Ephrin RBD domain-containing protein): marker via orthology, IEA based on EFNB2 (Hsa)
- efn-3 (Ephrin RBD domain-containing protein): marker via orthology, IEA based on EFNB2 (Hsa)
- efn-4 (Ephrin-4): marker via orthology, IEA based on EFNB2 (Hsa)
- K03B8.6 (uncharacterized protein): implicated via orthology, IEA based on MMP9 (Hsa)
- vab-2 (Ephrin RBD domain-containing protein): marker via orthology, IEA based on EFNB2 (Hsa)
- zmp-5 (Peptidase metallopeptidase domain-containing protein): implicated via orthology, IEA based on MMP1 (Hsa)

Further genes annotated to more specific terms (4):
- ccm-3 (Programmed cell death protein 10 homolog)
- hif-1 (Hypoxia-inducible factor 1;PAS domain-containing protein)
- hsp-60 (Chaperonin homolog Hsp-60, mitochondrial;Heat shock protein 60)
- hsp-90 (Heat shock protein 90)

Disease: varicose veins
A vein disease that is characterized by swollen, twisted veins visible just under the surface of the skin.
Identifier: DOID:799
Synonyms: varices; varicose disease; varicose vein; varix; venous ectasia; venous varices
Parent terms: is a vein disease
Child terms with annotated genes: pelvic varices (4)
